Disease: Enlargement of the costochondral junction
Species: Homo sapiens
Database: DisGeNET, all sources
UMLS: C1857180
Class: Finding

Score 0.1 to 0.3 (8):
- CYP27B1 (cytochrome P450 family 27 subfamily B member 1)
- SRP54 (signal recognition particle 54)
- NOG (noggin)
- SBDS (SBDS ribosome maturation factor)
- DYM (dymeclin)
- CYP2R1 (cytochrome P450 family 2 subfamily R member 1)
- DNAJC21 (DnaJ heat shock protein family (Hsp40) member C21)
- SLC34A3 (solute carrier family 34 member 3)
